Organism: Canis lupus familiaris
Source: Gene Ontology annotations
Aspect: biological process
Evidence codes: IBA biological aspect of ancestor; IEA electronic annotation

Genes annotated directly (4):
- CAD (carbamoyl-phosphate synthetase 2, aspartate transcarbamylase, and dihydroorotase): involved in, IEA
- CMPK1 (cytidine/uridine monophosphate kinase 1): involved in, IBA; IEA
- UMPS (uridine monophosphate synthetase): involved in, IEA
- A0A8I3NNM6: involved in, IBA

GO term: UDP biosynthetic process
The chemical reactions and pathways resulting in the formation of UDP, uridine (5'-)diphosphate.
Identifier: GO:0006225
Synonyms: UDP anabolism; UDP biosynthesis; UDP formation; UDP synthesis
Parent terms: is a pyrimidine ribonucleoside diphosphate biosynthetic process; is a pyrimidine ribonucleotide biosynthetic process; is a UDP metabolic process
